# melibiose:sodium symporter activity

Organism: Escherichia coli K-12
Source: Gene Ontology annotations
Aspect: molecular function
Evidence codes: IDA direct assay

Enables the transfer of a solute or solutes from one side of a membrane to the other according to the reaction: melibiose(out) + Na+(out) = melibiose(in) + Na+(in).

Genes annotated directly (1):
- melB (melibiose:H(+)/Na(+)/Li(+) symporter): enables, IDA PMID:7703254

Identifier: GO:0043887
Synonyms: melibiose-Na+ symporter activity; melibiose-sodium symporter activity; melibiose/Na+ symporter activity; melibiose/sodium symporter activity; melibiose:Na+ symporter activity; Na+ (Li+)/melibiose symporter activity
Parent terms: is a solute:sodium symporter activity; is a melibiose:monoatomic cation symporter activity
